Organism: Homo sapiens
Source: GenCC gene-disease validity submissions

Genes (6):
- BMP3 (bone morphogenetic protein 3): moderate (autosomal dominant, PanelApp Australia) PMID:35089417
- MYH10 (myosin heavy chain 10): limited (autosomal dominant, Ambry Genetics)
- BMPR1B (bone morphogenetic protein receptor type 1B): strong (autosomal dominant, PanelApp Australia) PMID:14523231 PMID:15805157
- ANK3 (ankyrin 3): moderate (autosomal dominant, PanelApp Australia) PMID:35034853
- RAX (retina and anterior neural fold homeobox): limited (autosomal recessive, G2P) PMID:28831107
- PDGFRA (platelet derived growth factor receptor alpha): strong (autosomal dominant, PanelApp Australia) PMID:14699510 PMID:17087943

Disease: coloboma
Identifier: MONDO:0001476
